GO term: protein insertion into membrane
Species: Escherichia coli K-12
Database: Gene Ontology annotations
Description: The process that results in the incorporation of a protein into a biological membrane. Incorporation in this context means having some part or covalently attached group that is inserted into the the hydrophobic region of one or both bilayers.
Identifier: GO:0051205
Synonyms: integral membrane protein localization; integral membrane protein positioning; membrane protein localization; membrane protein positioning; protein-membrane insertion
Parent terms: is a establishment of protein localization to membrane; part of intracellular protein localization; part of membrane organization
Aspect: biological process
Evidence codes: IBA biological aspect of ancestor; IDA direct assay; IEA electronic annotation; IMP mutant phenotype

Genes annotated directly (7):
- yidD (membrane protein insertion efficiency factor): acts upstream of or within, IMP PMID:21803992 | involved in, IBA
- bamA (outer membrane protein assembly factor BamA): involved in, IDA PMID:20378773; IBA; IEA
- bamE (outer membrane protein assembly factor BamE): acts upstream of or within, IMP PMID:17404237; IDA PMID:20378773 | involved in, IDA PMID:20378773; IBA; IEA
- bamC (outer membrane protein assembly factor BamC): involved in, IDA PMID:20378773; IEA
- bamD (outer membrane protein assembly factor BamD): acts upstream of or within, IMP PMID:16824102; IDA PMID:20378773; IDA PMID:23919461 | involved in, IDA PMID:20378773; IBA; IEA
- yidC (membrane protein insertase YidC): acts upstream of or within, IDA PMID:10949305; IDA PMID:23872420 | involved in, IBA; IEA
- bamB (outer membrane protein assembly factor BamB): acts upstream of or within, IMP PMID:15851030; IDA PMID:20378773; IDA PMID:23919461 | involved in, IDA PMID:20378773; IBA; IEA

Complexes and other annotated entities (1):
- BAM complex: involved in, IDA PMID:20378773
